Gene set: PINK1
Organism: Homo sapiens
Source: Harmonizome dataset Kinase Library Tyrosine Kinome Atlas
Set type: kinase
Association: substrate-kinase associations from high-thorughput and low-thoroughput phosphoproteomics data
Measurement: protein expression by mass spectrometry
PTEN induced putative kinase 1. This gene encodes a serine/threonine protein kinase that localizes to mitochondria. It is thought to protect cells from stress-induced mitochondrial dysfunction. Mutations in this gene cause one form of autosomal recessive early-onset Parkinson disease. [provided by RefSeq, Jul 2008] (NCBI Entrez Gene Database, 65018)

Genes (100):
BCS1L, CWF19L2, NDUFB10, TBC1D3C, FZD2, ITGB2, NAT2, CKMT1B, TENM3, SLC44A2, SRSF10, LHX3, MIS18BP1, SLC4A2, ZNF579, RBM25, CADM1, NDUFS6, YBX3, ADAM15, TFIP11, HPSE, PPARD, PINK1, PRDX1,
CHRNB1, CNP, RPS29, PADI2, PTPN23, DMWD, THADA, SRSF3, CASQ2, PFKM, SCN5A, BUD23, TMEM132A, ZFPL1, BRK1, IKZF3, SMG8, MARVELD3, EGR1, COX6C, DFFA, UACA, AFF2, SRSF7, SCN9A,
WWP2, TCHP, PPP1R11, SPANXN2, MMP14, PRKAA2, ADA, SH3GLB1, SPATS2L, TIMM44, EPM2AIP1, RBX1, PTTG1IP, MRPS27, HIP1, CLK2, FCHO1, SLA2, IGF1R, ACOT7, KATNB1, LRIG2, SCRIB, EDC3, MXRA5,
SH3GLB2, RFTN1, GTF2F2, INPP4B, GOPC, MUC16, KCNA2, USP24, LYST, FAM171A1, USP43, MYO1B, CDK13, RDX, POLR2E, GEMIN8, MTHFD1L, SLCO3A1, JPH2, S100A7, MCC, C5orf15, ARRB1, ALKBH3, FBXO11
